Organism: Schizosaccharomyces pombe
Source: PomBase single-locus phenotype annotations

Genes whose perturbation gives this phenotype (1):
- alp4 (gamma tubulin complex GCP2 subunit Alp4): alp4-1891 (unknown, Not assayed or wild type, microscopy) PMID:16611237

Further genes annotated to more specific terms (1):
- alp6 (gamma tubulin complex GCP3 subunit Alp6)

Phenotype: elongated vegetative cell with oscillating nucleus
A cell phenotype observed in the vegetative growth phase of the life cycle in which a cell is elongated, and the nucleus undergoes oscillatory movement around its normal location.
Identifier: FYPO:0005002
Synonyms: elongated cell with oscillating nucleus during vegetative growth
Parent terms: is a elongated vegetative cell
Child terms with annotated genes: elongated vegetative cell with elongated oscillating nucleus (2)
